Prostate_Stanbrough06_89genes
Homo sapiens, GeneSigDB

Table 3. Genes expressed at higher levels in androgen-independent prostate cancer bone marrow metastases

Tissue: Prostate
Study organism: Human
Platform: affy_U133A
Source paper: PMID 16510604, Table31

Genes (75):
ACTR2, AKR1C1, AKR1C2, AKR1C3, APOE, AR, ASPN, ATM, CCNB1, CDC20, CDH11, CDKN3, CENPF, CHN1, CKS2, COL11A1, COL1A1, COL1A2, COL3A1, COL4A1, COL5A1, COL5A2, COL6A3, CTSK, DCN,
DDIT4, DPT, E2F3, EIF2S3, ENPP2, EZH2, FBN1, FN1, GPNMB, HOXC6, HPRT1, HSPA1B, IBSP, IFI30, KIF20A, KIF4A, KPNA2, LAMA4, LAMB1, LAMC1, LAPTM5, LRRC15, LUM, MAP4K4, MELK,
MMP9, MRC1, NEK2, NNMT, NRIP3, OLFML2B, OLFML3, OMD, PHTF2, PLOD2, PLS3, POSTN, PTTG1, RAB31, SDC2, SPARC, SPP1, SULF1, THBS2, TNFAIP6, TOP2A, TRA2A, UGT2B15, WNT5A, ZWINT
